Gene set: slc39a8
Organism: Homo sapiens
Source: Harmonizome dataset GeneRIF Biological Term Annotations
Set type: biological term
Association: gene-biological term associations from literature-supported statements describing functions of genes
Measurement: association by literature curation
solute carrier family 39 (zinc transporter), member 8. This gene encodes a member of the SLC39 family of solute-carrier genes, which show structural characteristics of zinc transporters. The encoded protein is glycosylated and found in the plasma membrane and mitochondria, and functions in the cellular import of zinc at the onset of inflammation. It is also thought to be the primary transporter of the toxic cation cadmium, which is found in cigarette smoke. Multiple transcript variants encoding different isoforms have been found for this gene. Additional alternatively spliced transcript variants of this gene have been described, but their full-length nature is not known. [provided by RefSeq, Oct 2008] (NCBI Entrez Gene Database, 64116)

Genes (2):
- SLC39A14 (solute carrier family 39 member 14)
- SLC39A8 (solute carrier family 39 member 8)
